Lewy body dementia
Homo sapiens, Enrichr library Rare Diseases GeneRIF Gene Lists

Set type: genes associated with a disease
Resource: https://www.ncbi.nlm.nih.gov/gene/about-generif

Genes (190):
ABCC9, ADORA2A, AGER, AIF1, AMBRA1, APOE, APP, AQP1, AQP4, ARIH1, ATP13A2, AZIN2, BACE1, BCHE, BDNF, C9orf72, CAPN1, CAPN2, CARTPT, CD200, CD68, CHAT, CHCHD2, CHI3L1, CHMP2B,
CHRFAM7A, CHRM1, CHRM2, CHRM4, CHRNA4, CHRNA7, CHRNB2, CLU, COMT, CPLX1, CRYAB, CSNK2B, CST3, CUL9, CX3CR1, CYP2D6, DKK3, DLG4, DNAJC13, DNMT1, DPP10, DPYSL2, DRD3, DVL1, DYRK1A,
ECE1, ECE2, EIF4G1, ELK1, FABP3, FIG4, FKBP1A, FUBP1, GABARAP, GABARAPL2, GAL, GAP43, GAPDH, GBA1, GBA2, GDF15, GFAP, GRK2, GRM1, GRM5, GRN, GSK3B, GSN, HCRT, HDAC6,
HECW1, HGF, HLA-DQB1, HLA-DRB1, HLA-DRB3, HLA-DRB4, HLA-DRB5, HSPA5, HSPA9, HTR1A, HTRA2, ICAM1, IDI1, IDI2, ITGAM, KLK6, LAMP2, LMNA, LOC643387, LRRK2, MAOA, MAOB, MAP1LC3A, MAP2K4, MAPK1,
MAPK14, MAPT, MET, MIR133B, MME, MMP9, MYD88, NFKB1, NOS2, NOS3, NR4A2, NR4A3, NRGN, NUB1, ODC1, PARK7, PARP1, PDHA1, PHB1, PICALM, PIKFYVE, PINK1, PLA2G6, PLD1, PLG,
PREP, PRKN, PRNP, PRPH, PSEN1, PSEN2, PSMC1, PVALB, RAB39B, RB1, REST, RNF19A, RPH3A, RTN3, SCARB2, SEPTIN3, SEPTIN4, SGK1, SIAH1, SIAH2, SIRT1, SKP1, SLC18A2, SLC1A3, SLC30A3,
SLC6A3, SLC6A4, SMAD2, SMAD3, SMG1, SNAP25, SNCA, SNCAIP, SNCB, SNCG, SOD1, SPG11, SPP1, SQSTM1, STX1A, SUMO1, SYNPO, SYP, TARDBP, TFAM, TGFBR2, TH, TIA1, TLR1, TLR2,
TMEM106B, TMEM230, TOMM40, TPPP, TRIM9, TTR, TUBA1B, UCHL1, USP8, USP9X, VCP, VPS13C, VPS35, VPS4A, VSNL1
